# sodium ion binding

Organism: Sus scrofa
Source: Gene Ontology annotations
Aspect: molecular function
Evidence codes: IDA direct assay; IEA electronic annotation; IMP mutant phenotype; ISS sequence or structural similarity

Binding to a sodium ion (Na+).

Genes annotated directly (5):
- TDG (thymine DNA glycosylase): enables, IEA
- SLC34A2 (solute carrier family 34 member 2): enables, IEA
- ATP1A1 (ATPase Na+/K+ transporting subunit alpha 1): enables, IMP PMID:18581035
- PDXK (pyridoxal kinase): enables, IEA
- CAPN3 (calpain 3): enables, ISS

Complexes and other annotated entities (1):
- Sodium:potassium-exchanging ATPase complex, FXYD2 variant: enables, IDA PMID:18075585

Identifier: GO:0031402
Synonyms: Na+ ion binding
Parent terms: is a alkali metal ion binding
